Organism: Mus musculus
Source: Gene Ontology annotations
Aspect: biological process
Evidence codes: IBA biological aspect of ancestor; IDA direct assay; IEA electronic annotation; IGI genetic interaction; IMP mutant phenotype; ISO sequence orthology; ISS sequence or structural similarity

Genes annotated directly (41):
- Arrb1 (arrestin, beta 1): involved in, IMP PMID:23886940; ISS; IBA; IEA; 1 more
- Arrdc1 (arrestin domain containing 1): involved in, ISS; IEA; ISO
- Bcl6 (B cell leukemia/lymphoma 6): acts upstream of or within, IGI with Maml1 PMID:23160044; IGI with Notch1 PMID:23160044
- Bend6 (BEN domain containing 6): acts upstream of or within, IDA PMID:23571214 | involved in, IMP PMID:25561495; IEA; IBA
- Bmp7 (bone morphogenetic protein 7): acts upstream of or within, IGI with Fgf10 PMID:16324690
- Cbfa2t2 (CBFA2/RUNX1 translocation partner 2): involved in, IMP PMID:25398765
- Ccnc (cyclin C): involved in, IEA; ISO
- Chac1 (ChaC, cation transport regulator 1): involved in, ISS; IEA; ISO
- Dlk1 (delta like non-canonical Notch ligand 1): acts upstream of or within, IGI with Notch1 PMID:21419176 | involved in, IBA; IEA; ISO
- Dlk2 (delta like non-canonical Notch ligand 2): acts upstream of or within, IGI with Notch1 PMID:21419176 | involved in, IEA; ISO
- Dll1 (delta like canonical Notch ligand 1): involved in, IBA
- Dll3 (delta like canonical Notch ligand 3): involved in, IBA; ISO
- Dll4 (delta like canonical Notch ligand 4): involved in, IDA PMID:26114479; IBA
- Dlx1 (distal-less homeobox 1): acts upstream of or within, IGI with Dlx2 (negatively regulates Notch signaling pathway) PMID:23042297
- Dlx2 (distal-less homeobox 2): acts upstream of or within, IGI with Dlx1 (negatively regulates Notch signaling pathway) PMID:23042297
- Egfl7 (EGF-like domain 7): acts upstream of or within, ISO
- Fbxw7 (F-box and WD-40 domain protein 7): involved in, IMP PMID:20208556
- Gata2 (GATA binding protein 2): acts upstream of or within, ISO
- Gdpd5 (glycerophosphodiester phosphodiesterase domain containing 5): acts upstream of or within, IMP (negatively regulates Notch signaling pathway) PMID:21943603; IMP PMID:22951639; ISO | involved in, IDA PMID:21943603; IMP PMID:21943603
- Herc2 (HECT and RLD domain containing E3 ubiquitin protein ligase 2): acts upstream of or within, IDA PMID:26355680
- Hey1 (hairy/enhancer-of-split related with YRPW motif 1): involved in, ISO
- Hey2 (hairy/enhancer-of-split related with YRPW motif 2): involved in, IMP PMID:11095750; IDA (part of negative regulation of smooth muscle cell differentiation) PMID:18239137
- Hif1an (hypoxia-inducible factor 1, alpha subunit inhibitor): involved in, ISS; IBA; IEA; ISO
- Kctd1 (potassium channel tetramerisation domain containing 1): involved in, ISS; ISO
- Kctd10 (potassium channel tetramerisation domain containing 10): acts upstream of or within, IMP PMID:25401743
- Lfng (LFNG O-fucosylpeptide 3-beta-N-acetylglucosaminyltransferase): involved in, IMP PMID:23072809
- Lrrk2 (leucine-rich repeat kinase 2): acts upstream of or within, IDA PMID:26355680
- Mettl3 (methyltransferase 3, N6-adenosine-methyltransferase complex catalytic subunit): involved in, ISS
- Mmp14 (matrix metallopeptidase 14 (membrane-inserted)): involved in, IMP PMID:21572390
- Neurl1a (neuralized E3 ubiquitin protein ligase 1A): involved in, ISS; IEA; ISO
- Nfkbia (nuclear factor of kappa light polypeptide gene enhancer in B cells inhibitor, alpha): acts upstream of or within, IMP (negatively regulates Notch signaling pathway) PMID:15845452
- Notch4 (notch 4): acts upstream of or within, IDA PMID:24667410
- Nrarp (Notch-regulated ankyrin repeat protein): acts upstream of or within, IGI with Notch1 PMID:12794108; IMP (part of somitogenesis) PMID:21795391; IMP (negatively regulates Notch signaling pathway) PMID:21998026; ISO | involved in, IBA; IEA
- Ovol2 (ovo like zinc finger 2): involved in, ISS; ISO
- Rfng (RFNG O-fucosylpeptide 3-beta-N-acetylglucosaminyltransferase): involved in, ISO
- Rita1 (RBPJ interacting and tubulin associated 1): involved in, ISS; IBA; IEA; ISO
- Slc35c1 (solute carrier family 35, member C1): acts upstream of or within, IMP PMID:20837470
- Tcim (transcriptional and immune response regulator): involved in, ISS; IBA; IEA; ISO
- Tspan15 (tetraspanin 15): involved in, IEA; ISO
- Ythdf2 (YTH N6-methyladenosine RNA binding protein 2): involved in, ISS
- Zbtb7a (zinc finger and BTB domain containing 7a): involved in, IMP PMID:17495164

GO term: negative regulation of Notch signaling pathway
Any process that stops, prevents, or reduces the frequency, rate or extent of the Notch signaling pathway.
Identifier: GO:0045746
Synonyms: down regulation of Notch signaling pathway; down-regulation of Notch signaling pathway; downregulation of Notch signaling pathway; negative regulation of N signaling pathway; negative regulation of N signalling pathway; negative regulation of Notch signalling pathway
Parent terms: is a regulation of Notch signaling pathway; is a negative regulation of signal transduction
Regulates: negatively regulates Notch signaling pathway
